Organism: Danio rerio
Source: ZFIN single-gene phenotypes, by affected structure or process
Aspect: biological process

Genes whose perturbation gives this phenotype (1):
- zar1 (zygote arrest 1): (arrested) zar1<gd5/gd5> (TU) ZDB-PUB-161204-2

Phenotype: oocyte growth
The developmental growth process in which an oocyte irreversibly increases in size over time by accretion and biosynthetic production of matter similar to that already present.
Identifier: GO:0001555
Parent terms: is a developmental process involved in reproduction; is a developmental cell growth; part of oocyte development
